Gene set: Extranodal Lymphoma
Species: Homo sapiens
Database: Harmonizome dataset DisGeNET Gene-Disease Associations
Link: https://www.disgenet.org/browser/0/1/0/C0694571
Set type: disease
Association: gene-disease associations curated from genetic association studies
Measurement: genetic association by data aggregation from genome-wide association and other genetic association studies

Genes (16):
BCL2, BGN, CCND1, CDKN2A, GPI, KRT20, MS4A1, MUC1, MYC, MYD88, PGPEP1, REL, RFC1, SLC19A1, TNFRSF8, UCP1
